# C-fiber

Organism: Bos taurus
Source: Gene Ontology annotations
Aspect: cellular component
Evidence codes: IEA electronic annotation

The axon of a dorsal root ganglion cell that are responsive to pain and temperature. C-fibers are small in diameter (0.2-1.5 um) and unmyelinated.

Genes annotated directly (2):
- SCN10A (sodium voltage-gated channel alpha subunit 10): located in, IEA
- SCN11A (sodium voltage-gated channel alpha subunit 11): located in, IEA

Identifier: GO:0044299
Synonyms: C-fibre
Parent terms: is a axon
